Organism: Homo sapiens
Source: Enrichr library DisGeNET
Set type: genes associated with a disease
Resource: https://www.disgenet.org

Genes (63):
TAC1 NRAS CCL26 TNFRSF10A CPA4 ALK RASGRP4 TET2 FIP1L1 KIDINS220 CEACAM1 TRPV1 HBM CPA3 IDH2 KIT ITGAV JAK2 STAT5B IL6 STAT3 IL31 ENPP3 ITGA5 NGF
IL6R NTRK1 KRAS BCL2 MITF TACR1 IL9 SF3B1 AR KRT14 NPM1 ASXL1 IL4R BDNF MPG CASP3 TNFSF10 TPSD1 ISG20 SRSF2 RUNX2 PDGFRA IGHE TPM3 TNFRSF8
IL2RA TPSAB1 BCL2L1 SERPINB6 CD34 KITLG VIP CD72 TPSB2 SST STAT5A IL13 FOXF1

Set: Mastocytosis
